SMARCA4
Homo sapiens, miEAA, TransmiR Transcription factors precursor

microRNAs (65):
- hsa-mir-6075
- hsa-mir-367
- hsa-mir-302b
- hsa-mir-6833
- hsa-mir-3648-2
- hsa-mir-619
- hsa-mir-4796
- hsa-mir-302c
- hsa-mir-3193
- hsa-mir-591
- hsa-mir-302a
- hsa-mir-4479
- hsa-mir-4732
- hsa-mir-6876
- hsa-mir-4485
- hsa-mir-10396a
- hsa-mir-612
- hsa-mir-144
- hsa-mir-638
- hsa-mir-451a
- hsa-mir-146a
- hsa-mir-147b
- hsa-mir-153-1
- hsa-mir-640
- hsa-mir-4460
- hsa-mir-16-2
- hsa-mir-3159
- hsa-mir-7847
- hsa-mir-6782
- hsa-mir-12136
- hsa-mir-6721
- hsa-mir-484
- hsa-mir-6748
- hsa-mir-3926-1
- hsa-mir-568
- hsa-mir-4506
- hsa-mir-6793
- hsa-mir-302d
- hsa-mir-11401
- hsa-mir-663a
- hsa-mir-4748
- hsa-mir-4517
- hsa-mir-6784
- hsa-mir-3909
- hsa-mir-4298
- hsa-mir-7978
- hsa-mir-1203
- hsa-mir-5087
- hsa-mir-15b
- hsa-mir-7-3
- hsa-mir-6506
- hsa-mir-5188
- hsa-mir-3926-2
- hsa-mir-6788
- hsa-mir-885
- hsa-mir-4478
- hsa-mir-30a
- hsa-mir-3162
- hsa-mir-6791
- hsa-mir-4720
- hsa-mir-6077
- hsa-mir-4648
- hsa-mir-3143
- hsa-mir-10399
- hsa-mir-3940
